# Metabolism: 1CC: folate

Organism: Caenorhabditis elegans
Source: WormCat

Genes (12):
dao-3, dhfr-1, F25B5.6, folt-1, gcp-2.1, gcp-2.3, K07E3.4, mel-32, metr-1, mthf-1, mtrr-1, Y106G6E.4
